decreased intron acceptor binding
Schizosaccharomyces pombe, PomBase single-locus phenotype annotations

A molecular function phenotype in which an interaction between a protein and mRNA intron acceptor is decreased. One of the relevant gene products may be encoded by the mutated gene, or both the RNA and protein may be encoded by genes other than the mutated one.

Identifier: FYPO:0008053
Synonyms: 'decreased 3' intron binding'
Parent terms: is a decreased protein-RNA interaction

Genes whose perturbation gives this phenotype (1):
- uaf2 (U2 auxiliary factor small subunit Uaf2): uaf2-S34Y (amino_acid_mutation, Not assayed or wild type, Other) PMID:32958768
